Organism: Caenorhabditis elegans
Source: WormEnrichr library GO Biological Process 2018
Set type: genes annotated to a Gene Ontology biological process

Genes (14):
- elo-4 (Putative fatty acid elongase 4)
- daf-22 (Non-specific lipid-transfer protein-like 2)
- elo-6 (Long chain fatty acid elongase 6)
- elo-8 (Elongation of very long chain fatty acids protein;Very-long-chain 3-oxoacyl-CoA synthase)
- art-1 (putative very-long-chain enoyl-CoA reductase art-1)
- elo-9 (Elongation of very long chain fatty acids protein)
- R10E4.9 (Very-long-chain (3R)-3-hydroxyacyl-CoA dehydratase)
- elo-1 (Long chain fatty acid elongase 1)
- dhs-28 (Ketoreductase domain-containing protein)
- elo-3 (Putative fatty acid elongase 3)
- elo-5 (Long chain fatty acid elongase 5)
- elo-2 (Long chain fatty acid elongase 2)
- elo-7 (Elongation of very long chain fatty acids protein)
- hpo-8 (Very-long-chain (3R)-3-hydroxyacyl-CoA dehydratase hpo-8)

Gene set: very long-chain fatty acid metabolic process (GO:0000038)
